# Glyoxalase II Deficiency

Organism: Homo sapiens
Source: Rat Genome Database disease ontology annotations
Evidence codes: IAGP association of genotype and phenotype

Genes annotated directly (1):
- HAGH (hydroxyacylglutathione hydrolase): IAGP from OMIM

Identifier: DOID:9000559
Synonyms: hydroxyacyl glutathione hydrolase deficiency
Parent terms: is a hereditary elliptocytosis; is a inherited metabolic disorder
